microRNA set: NONHSAG042355
Species: Homo sapiens
Database: miEAA, NPInter mature

microRNAs (6):
hsa-miR-130b-3p, hsa-miR-19b-1-5p, hsa-miR-3666, hsa-miR-370-3p, hsa-miR-493-5p, hsa-miR-7-2-3p
